FARP1
Homo sapiens, miEAA, NPInter precursor

microRNAs (3):
hsa-mir-107, hsa-mir-6807, hsa-mir-6838
